# endocytic patch

Organism: Drosophila melanogaster
Source: Gene Ontology annotations
Aspect: cellular component
Evidence codes: IDA direct assay

The part of the cell cortex consisting of an aggregation of proteins that will give rise to an endocytic vesicle.

Genes annotated directly (1):
- Rab5 (Rab5): located in, IDA (part of neuronal cell body membrane) PMID:12876219

Identifier: GO:0061645
Parent terms: is a cellular anatomical structure; part of cell cortex
